# AT2G28810 (part 6 of 6)

Organism: Arabidopsis thaliana
Source: AGRIS AtRegNet

DAP-seq targets, PMID 27203113, continued:
AT2G14270, AT5G27902, UMAMIT19, APG8A, AT3G42054, AT3G59170, AT5G57120, AT5G50330, WRKY69, AT4G12426, bZIP3, NUB, GSL12, AT5G33381, AT5G44400, RAB28, CLO4, AT3G50780, AT5G35526, AT4G14290, AT4G37280, AT4G22980, AT3G20760, AT1G52342, AT1G17150,
AT3G30390, AT1G56610, BBX19, AT4G33390, AT5G48610, AT2G21188, AT3G03000, AT4G33980, AT3G29620, AT1G34545, AT4G33905, ACDO1, AT1G52180, POLD4, HHP3, AT1G58602, TPR1, AIRP1, AT4G19400, AT2G17990, bHLH093, ERF104, PAL1, AT4G04650, BIGYIN,
AT5G45590, AT4G16850, AT3G55720, AT3G16330, HYP1, AT3G15120, AT3G05910, AT5G54020, AT5G16470, AT2G18140, AT5G11350, AT2G23950, KNAT4, AT1G59453, AT5G36001, AT2G06390, AT5G18500, AT1G55525, DPB, AT1G63220, GATA12, AT1G56320, AT4G14370, AT1G23070, AT1G17930,
ARR7, AT1G33817, LCR41, AT4G27870, AT1G74860, NRPB9A, MAP65-1, AT3G45750, AT4G07339, AT5G41720, AT1G50603, AT4G29654, AT5G22150, AT5G53680, AT2G30700, RHL1, AT1G26290, AT1G62863, AT5G46530, AT3G56250, LAX3, ABCB15, DEAR2, AT5G58640, AT5G42950,
AT3G55080, PDF2, RIP5, THAS1, BIN2, KAN3, AT3G13950, AT5G46910, AT3G45120, RABA4C, PGSIP3, TPS4, CYP71B19, ATML1, PRR2, AT1G59722, SWEETIE, AT4G19750, AT3G04490, EDS16, AT3G59460, AT4G19220, MIR396a, ECT7, MCT1,
ICS2, AT4G21880, AT3G25870, AT5G18403, AT1G17230, CIA2, AT4G00005, PRK5, AT5G44630, AT5G20800, AT1G61200, AT3G30247, DVL21, AT1G43730, NDB1, CAF1, AT5G16286, AT5G29030, AT4G03230, AT5G40300, AT1G78060, AT3G28850, PFI, AT5G27860, AT4G04690,
AT2G42030, AT1G08270, AT1G63835, RR16, MIR169l, IQD24, GLR1.3, AT5G04500, AT3G54970, AT2G36720, PAB1, MSL10, AT1G13380, Hrd1B, AT1G26762, AT1G53220, PRXCB, AT5G53880, AT1G32520, AT4G34540, AT1G54310, SADHU2-1, AT1G31440, ECS1, CYP71A24,
GF14 PHI, AT1G18680, PSD1, AT3G21610, AT1G62950, ORTHL, PRA1.G2, IDD7, AT1G04210, SMP1, AT5G45170, AT4G35270, AT3G52285, DEG13, MIR778, LCR47, AT1G53400, AT2G45780, AT3G06200, RHF2A, AT1G74510, AT3G15090, AT5G20940, NADP-ME2, AT2G23755,
AT5G59790, AT4G22860, PGLP2, GSL1, EX2, GIS, AT2G04925, AT1G08530, MYB105, AT1G21830, NPC6, AT4G18282, BEH1, AT1G33102, AT3G13140, AT2G01560, AT3G14730, cPT6, AT3G08030, AT5G33330, GLR3.6, AT4G06748, AT1G08940, AGL57, AT1G11380,
AT3G18510, JR1, LURP1, AT2G23960, IRX14, PUM1, AT3G06310, TCP8, AT5G41750, AT5G26080, AT5G42146, AT5G03560, AT5G05350, AT2G24545, CYP71B30P, AT5G28491, POL, LURE1.3, REF6, AT1G38185, AT1G36040, AT2G05030, AT3G23530, AT3G10915, AT3G21215,
AT2G46900, AT3G43780, AT1G64625, AT4G17390, AT4G32700, MEF20, AT5G52990, AT1G75000, FLA12, AT1G69170, MAP70-2, AT1G44641, MEE23, emb1379, AT5G40595, AGO2, 3BETAHSD/D2, AT3G24465, AT1G48195, AT2G05020, CBL5, SIP1, NAC020, AT1G02040, AT4G37180,
AT2G46930, FD3, AT3G49790, AT4G07330, Cpn60beta2, AT1G30945, AT2G28360, AT4G11990, AT5G60978, AT5G12890, SBP3, AT1G27020, CYP81D2, MYB109, AT3G59230, AT5G53020, AT1G34660, PHB3, AT3G03852, CSLD2, AT4G20290, NAC049, AT4G35370, AT5G53110, AT5G13210,
AT4G16180, AT2G28580, AT1G23510, TLP4, AT3G19330, FAF3, AT4G16240, CAM9, AT1G36280, GolS6, ROC1, AT1G05310, AT3G30867, AT2G32320, AT3G49420, AT3G17580, AT1G61180, AT4G33440, AT5G64816, CIPK7, AT4G19930, AT4G37250, AT1G30340, AT2G38680, AT1G74140,
AT2G30830, MIR866, NIMIN1, AT1G66480, AT5G33624, AT3G22540, AT5G35800, RIF10, ABCG14, AHG1, AT5G46610, CYP78A9, MNS1, AT2G07521, HAC5, AT5G53830, AT4G33060, AT1G50980, AT2G35612, GSO1, AT5G07710, BLT, AT5G10625, ROXY2, ENT6,
D27, AT4G19520, MYB80, AT2G38630, AT2G10965, FOLK, AT1G28570, AT3G53490, AT4G10845, AT1G42888, RUS6, AT3G17920, EMB2247, BLH4, AT5G35495, CALS1, AT5G10890, AT3G07340, AT3G20898, AT2G40720, AT2G02640, AT2G37880, AT3G43358, AT5G15190, AT5G45540,
SUVH9, AT1G17340, AT1G42700, AT1G76830, AT2G44800, NP3, AT2G40130, AT1G49230, SPL9, AT4G09360, ZCF37, RGTB2, BBX17, AT3G24760, IRX9, AT2G36854, AT3G07790, AT1G10140, AT2G41790, FP3, PSY1R, AT1G57850, SFR6, BST1, TOM22-V,
TIN1, MSH1, AT1G55470, HAT9, TRM21, AT1G70390, SPX4, AT5G49800, AT1G07760, MGDC, AT3G18500, AT3G55050, AT1G80360, AT5G11360, AT3G42836, ALE1, AT2G25650, AT5G10020, CYP76C5, ATL2, AT3G19540, AT3G57640, PIP1B, LRR XI-23, AT3G54000,
AT5G43870, AT5G38440, AT3G25670, AT1G43820, AT1G11930, MMZ3, AT1G63320, AT5G60553, EXO70H5, PDIL2-3, HDH, AT1G58265, AT5G52710, AT3G50560, AT1G32045, AT2G31370, AT3G15870, AT5G53770, PAO1, AT4G14350, AT3G60080, AT2G39390, TET7, AT2G28790, AT5G26673,
AT1G68950, AT3G13630, SMO1-1, WRKY29, AT5G06700, NQR, AT5G42200, NAC004, AT4G20230, AT1G51530, CAX4, KAC2, ELF4, AT4G23120, AT1G78922, AT2G14930, AT3G42590, AT1G43680, AILP1, AT4G28811, AT2G34320, TBL26, AT4G11190, RTL1, AT1G37037,
YAK1, NF-YC11, AT2G31625, WOL, AT5G48515, AT2G21460, PME1, AT2G37580, SLY1, AT5G06350, AT5G39990, AT4G26095, AT5G02460, NAGS2, AT4G08145, AT2G39360, UGT89B1, AT5G29613, AT4G08134, AGD2, AT2G23720, AT5G28160, AT4G37860, AT5G57510, AT1G23920,
AT4G05590, AT5G26680, AT3G14160, MIR394a, AT2G19780, AT4G03480, MC8, LPP4, AT5G23240, ABIL2, AT5G11870, HDA2, FBH2, THY-2, AT5G28910, AT5G51195, SGF29a, AT5G32605, AT2G13590, TPK1, AT1G20570, AT1G77540, BLH5, AT5G39205, AT5G55950,
CML42, AT5G03370, AT1G19230, MIR167a, AT5G19920, CCH, AT3G21481, AT2G02795, AT4G16410, CYP81D4, AT3G45810, AT1G18340, AT4G20930, OFP5, ABCB21, AT3G06530, CPK32, AT5G44572, AT2G40630, AT3G52510, DAD1, NAC083, AT4G07747, AT1G05020, MIR416,
AT4G26980, GATL10, AT2G03980, AT4G04340, KAB1, C4H, BRXL4, AT1G49920, SOS4, AT2G42450, UBC26, MEE11, AT5G64030, AT2G04680, AT5G02570, AT3G58450, DOR, NIK2, AT5G16880, AT1G15045, AT5G35736, AT1G59790, CIPK2, AT1G36060, AT1G11050,
AT5G17073, AT2G25280, HPL1, AT1G72810, MIR173, GPP1, AT1G51745, AT5G33280, AT5G48370, OLEO2, SYP31, AT1G75230, BBX12, XTH9, PLA-I{beta]2, AT3G23910, AT2G28625, AT5G01950, AT3G12040, AT5G55780, MUB6, MAN1, PAP18, AT1G15670, AT2G28401,
AT3G58560, BBX26, AT3G60200, AT2G45340, EMB3144, AT2G07210, AT5G50115, ATL9, AT1G10690, AT1G48870, CRK41, AT5G24840, AT1G77890, AT1G74240, AT5G42645, ROT3, XTH11, AT1G36450, iqd9, AT5G49090, AT1G57840, AT4G13160, AT3G32180, AT5G07260, TPD1,
AT3G44980, XRCC2, ACA9, MAKR6, CDF3, LCR24, AT1G17830, AT2G19200, AT5G24350, AT5G56050, AT5G28600, AT3G47630, AT1G23201, AT3G56760, AT1G60900, AT5G57391, AT5G38570, PRP40A, AT3G61560, AT5G52390, AT4G31280, AT5G03870, AT1G43980, AT1G50820, AT5G11470,
AAE17, NCBP, ZW2, AT1G78520, AT5G24060, ABCG10, OFP1, FKD1, AT4G39860, AT2G05110, TADA, AT5G48780, AT2G13190, TPL, AT1G47370, CSN5A, SD1-29, AT3G29078, AT1G80020, AT3G61490, G6PD6, IBR3, AT4G31060, AT5G41760, AT2G34150,
AT2G24960, AT3G22270, AT3G29220, ACBP2, AtSec20, TIP1;3, AT2G40460, AT1G33950, AT5G26731, AT3G43850, ASA1, AT4G06530, AT5G41580, WNK4, AT1G33300, AT1G53366, AGL79, AT3G58420, AT5G60530, SPS1F, AT3G20430, AT4G33550, AT5G15680, AT2G06170, AT5G38760,
HAK5, AT1G34360, AT4G15970, SRS2, AT4G13030, AT2G36550, AT2G30695, AT3G11310, SRT1, GMI1, AT1G72720, AT4G08485, LpxA, AT3G43436, AT1G43666, ADT1, WOX1, MYC4, AT3G13190, ESP3, AT5G47940, AT4G11175, AT5G38000, AT5G56060, NAC076,
AT2G03955, RPS17, AT1G75570, AT2G45750, AT5G10730, AT4G02715, NIG1, AT5G38096, UBP1B, PLL1, IPK2BETA, AT3G25290, AT5G01715, UBP8, AT1G53705, AT2G10820, DGK6, AT1G36140, RPK1, AT3G14430, AT5G56120, AT2G40765, MYB15, AT4G36988, AT5G39540,
RIC7, ENODL16, CSLA11, SWEET7, AT3G28315, JMT, AT1G60783, AT1G75620, AT5G47950, OBF5, AT2G16710, LSM3B, AT1G21090, AT3G05936, AT5G37475, AT5G15300, RECQ4B, AT3G56275, AT2G30984, AT5G57010, AT1G25230, HEC2, AT2G41050, PEX19-1, AT5G40980,
AT5G55855, AT3G06962, AT5G09800, NOL, SDG29, MYB28, Nek7, GH9B7, AT5G06670, AT2G37050, AT5G43740, AT1G07070, AT5G51730, TIM9, OCT1, AT4G24565, AT5G28470, AT5G61610, AT3G44410, G6PD1, AT4G13960, AT4G08990, AT4G36790, AT2G16340, VEL2,
ENODL4, AT5G19473, DXPS1, TEL2, LOX4, AT1G10417, HDG12, AT5G04860, AT2G36881, MSRB6, GCH, BGLU4, AT2G32020, AT2G21195, HB33, AT4G22592, ATSPS4F, AT5G39330, MIR168b, SAUR9, AT5G65920, PAPP2C, AT1G32670, AT1G30030, AT1G67870,
WRKY35, AT5G67460, AT1G50060, AT5G19480, CRK3, AT5G21125, AT1G67780, COBL7, ZIP8, AT2G32110, AT1G75710, XLG2, RPT2, AT1G54240, AT4G06538, GLR2.7, AT5G37130, CSLA10, AT3G06665, UGT76C2, AT5G37990, AT2G24690, CYP96A2, SOS2, OFP6,
AT2G27375, MIR472, AT4G03380, AT3G56277, APRR6, WRKY36, AT3G03290, AT4G32960, TPS12, AT5G03440, LEJ2, CYP705A28, CcdA, AT2G37070, AT5G60190, AT3G21540, AT2G27280, AT4G29110, AT1G66235, AT1G52300, CBR, BSK7, AT3G24640, WNK1, AT2G19060,
KT1, AT5G50180, sks15, AT3G17850, AT5G37140, AT1G06690, GA1, IPK1, MYB0, XIP1, AT2G34357, AT5G02950, RBP47C', CPK21, VPS11, AT3G05905, CAM8, AT1G70550, LCV3, AT5G03230, TRANS11, RCA, U3B, AT1G04430, AT5G46160,
MCM6, AT4G04730, AT2G36710, AT5G25360, AT4G22790, AT3G22100, AT3G05602, AT1G28740, GSTL3, AT5G12950, GRF8, NRPD1A, AT1G64140, AT3G44450, AT2G46375, RSW3, LOG8, AT2G03935, AT3G13800, GSTU25, TGA3, FBS4, AT3G21670, NOGC1, AT5G55420,
AT1G75550, AT1G26610, AT1G02080, AT5G65575, AT3G44440, AT1G50140, ABCG9, MYB53, AT5G56850, AT3G47590, AT1G48650, ACA4, AT1G56418, AT4G31010, AT2G44360, AT1G22570, AT1G20910, AT1G07750, AT3G54290, AT3G30212, AT1G36942, HRB1, MAP2A, AT5G28885, SHM7,
MRD1, AT1G36320, IMK2, GAD2, AT1G45020, AT1G36185, AT1G42980, AT5G06560, GATA20, AT2G46200, AT1G68905, AT3G31365, CCC1, AT1G66290, AT2G35220, AT5G60730, AT5G37476, bZIP4, AtkdsA1, AT1G75717, AT3G58030, AT1G23170, AT5G41470, ZAC, BGAL10,
AT1G69526, MMZ2, AT3G12345, AT5G65470, AGL21, AT3G25210, SKS1, AT5G10235, AT2G07420, CPSF160, AT2G11450, AT5G25200, FAB1C, AT5G30584, AT5G26090, TET14, AT1G13200, MYB37, AT5G09463, AT3G42660, AT4G08695, ANX1, AT1G23770, AT1G28090, AT5G42895,
AT3G25630, AT2G45630, AT2G43120, GA2OX7, AT5G35810, UMAMIT8, AT3G54880, AT2G16240, OTP43, AT2G37195, GTA2, SBH1, PLDP1, AT3G05727, SCPL45, AT4G25330, AT2G15160, AT3G10930, AT1G64385, TCP14, AT1G43030, AT1G73660, AT2G15870, AT1G32780, AT3G42727,
AT3G60680, AT2G27460, CAF2, AT1G77500, AT1G02810, EXPA14, GXM3, AT4G00165, PHT4;5, BZO1, ULP1B, UBP20, LSM1B, PTI1-4, AT1G49830, MEE27, PAN, AT2G04820, AT4G24030, AT1G61170, ACS7, AT3G51000, GDPD5, JRG21, AT2G45434,
UBC14, MC3, AT1G37070, AT3G10350, TBL37, AT5G28920, AT2G04700, ATHXK4, AT3G58200, scpl6, AT3G24040, GA20OX1, ATMS1, AT1G72870, KIN10, HCF101, AT5G40630, AT3G13226, WOX2, AT4G22730, AT1G36420, AT2G01913, AT2G35155, AT1G08165, AT4G26940,
AT3G29075, AT3G30711, CKA2, FRS3, AT4G03360, AT5G66840, AT5G65925, GulLO7, AT2G27440, AT1G70280, AT2G19290, AT1G16040, CSTF77, ACL, AT5G37840, AT4G32990, MEE9, BON2, SUVH1, AT3G15604, AT1G48840, AT5G08460, UBC22, EP3, AT3G50710,
AT2G42860, AT2G36500, AT5G28698, AT3G29647, AT2G03770, AT4G26040, AT2G21690, IAA9, OEP7, AT1G03020, AT5G05820, AT3G62050, AT2G05980, AT1G52820, EXT3, AT1G03220, AT5G48980, AT1G05330, AT1G62305, AT3G43740, AT4G21950, AT1G67350, AT3G44400, CSLA03, AT1G02750,
AT1G10640, AT3G50808, GLR2.8, AT3G11850, ATCSA-1, HEB1, SDG21, AT4G34272, AT4G33380, AT1G12630, TAFII59, ATN, SK 11, AT2G22730, AT1G44674, AT3G49710, TAF4B, MPK20, AT4G28150, AT1G72200, AT5G35930, AT5G67120, MES14, AT1G35570, FMO GS-OX1,
AT4G18000, AT5G48660, AT4G36080, WAK1, AT4G11230, ERA1, AT1G69250, AT3G01560, AT4G08910, AT5G06370, AT1G51980, AT5G56075, CB5-B, AT4G09770, AT1G11572, MLP168, TET10, EXPA11, MIR169e, AT2G06822, AT2G15020, AT1G09625, HDA6, AT2G31520, AT4G38052,
AT1G78250, AT5G17660, AT1G21320, AT2G24810, AT5G17850, AT5G22850, ECHIA, AT5G06125, CAD5, AT1G28630, AT5G47900, AT1G78140, AT4G32110, MBR2, AT5G57181, AT1G05640, AT1G14048, AT1G11210, AT1G76610, AT3G47342, AT1G29190, RBL14, AT3G52470, AT5G19060, DUF4,
AT2G15100, AT1G20970, FBA4, AT2G04230, AT2G07160, AT4G00320, AT3G57460, HVA22J, UPS1, AT3G45330, AT4G16050, AT5G28630, AT5G17760, AT1G62840, AT3G29110, AT1G61370, AT1G76740, ZIGA4, AT3G14840, AT2G15440, PRXCA, AT4G18440, SWEET6, CRF3, AT5G49610,
AT2G28870, ATS3, AT3G09360, AT3G44757, AT5G41450, WRI4, AT3G18230, BPM1, AT1G30260, AT4G21780, SPA4, RLK902, iqd21, AT1G51890, SCRL26, MYB51, UGT87A2, AT5G62560, AT5G28052, AT5G56840, emb2746, AGL28, AT1G05240, AT3G44955, SEP2,
ABCG5, AT2G27389, AT1G50691, YUC1, AT5G66070, AT3G54830, AT1G55270, AT5G39880, AT1G06060, AT1G42520, RGP5, AT4G23740, AT1G51620, AAE3, BBX8, AT1G79570, AT2G34186, AT3G15250, BOA, AT5G22490, AT4G35070, AT5G66050, AT1G80831, AT1G15760, RSH2,
WRNEXO, AT4G36520, AT1G45010, ALG10, UBC29, BBX14, AT3G22940, AT2G28330, AT3G19470, AT4G31240, AT2G16860, SMO2-1, AT1G53350, APC3, SSP5, AT4G08555, AT1G75880, AT3G07565, HVA22E, GASA6, AT1G11175, WRKY17, MYB68, CYP705A13, AT2G46220,
SAHH2, DOT5, AT5G24610, AT5G37710, AT3G05320, scpl14, ELIP1, AT5G28535, AT3G27550, AT2G04305, CLPR4, AT1G19560, AGL83, IDL3, PHL1, ftsh9, MIR166c, AT5G44565, GPS1, AT2G42460, GOS11, AT1G72950, AT1G65810, AT5G03590, ESD4,
AT4G17900, AT1G03720, GATA11, AT3G44705, BTI1, AT2G31215, AT1G31250, AT3G29430, AT1G53210, AT1G71760, MLH1, AT5G45570, CRK39, ERF14, AT1G15290, AT4G14650, GTR1, AT1G32585, AT3G25640, AT4G28300, CKA1, AT4G05260, CYP71B35, AT5G32580, AT3G29515,
AT2G37600, AT5G49280, AT3G07870, AT4G26950, AT5G28860, AT3G27520, ABCB19, AT1G34400, AT3G42353, MAD2, AT5G24430, AT3G08650, AT4G07430, AT2G09900, AT5G35923, AT4G17915, AT4G03923, UMAMIT21, KLCR3, AT1G31210, BOR4, AT5G49110, AT3G49040, AT1G70250, PBE1,
AT1G51172, AT5G35798, FLA17, AT3G52748, VAP27-2, SK14, DELTA-OAT, AT1G09980, MYB100, SMO2-2, AT3G57680, AT3G42316, AT1G08910, AT2G12400, AT5G26800, DGAT3, AT2G28770, AT3G12850, AT3G62970, AT2G11350, LRL2, AT1G24256, AT5G44350, AT5G38037, MES17,
UTR2, AT2G41590, ABCG33, AT4G03695, AT3G25150, SCL1, SOS3, IQD12, SCL3, RSL2, AT1G23000, AT4G06596, AUR1, AT1G09130, AT1G79190, AT2G36690, AT5G20225, AT5G32654, AT4G35725, AT5G38460, AT5G22460, CR4, UNE2, AT1G72580, AT3G03240,
AT4G06489, AT4G00070, AT5G63940, AT4G19890, AT1G32360, AT4G10613, AT2G25312, AT3G24929, AT4G21450, AT1G05150, BGLU24, AT3G44006, AtIPCS1, AT5G37540, AT5G25560, AT1G65830, ASHH1, AT1G05520, AT3G41979, LCR69, MLP165, AT1G29320, AT4G08967, CYP89A2, GolS1,
AT3G04721, AT5G08670, AT4G20040, AT5G04910, AT5G11990, AT3G18950, AT1G51350, AT4G13780, AT3G10526, AT5G35416, AT3G17155, GGPS1, REM22, EXO84B, AT2G42990, AT2G05890, AT3G53070, AT1G28640, AT3G02770, AT2G34510, AT5G49215, AT1G09290, AT3G20870, AT2G41480, DPA,
AT2G38510, AT5G35240, AT4G31760, AT5G07685, AT2G05087, AT4G06676, UGE1, AT2G04740, ABCB22, AT5G07580, ALG3, AT1G61980, AT1G47330, AT3G16270, AT5G10950, AT5G49470, AT3G62820, AT2G05920, AT5G28880, HAC2, IAA14, AMT1;2, AT1G48180, IDD1, AT5G42280,
AT1G08035, TAT3, AT1G17500, SPDS2, AT4G26660, MYB49, CRK14, IAA2, AT4G12750, AT4G13992, AT4G39952, AT1G12100, NUDT4, AT1G23180, eEF-1Bb1, BEE3, AT2G01790, AT3G62900, MTO1, AT3G23200, AT5G52882, AT5G25210, AT5G66340, AT2G45460, AT1G31040,
ABCG40, AT1G53282, AT5G65130, AT4G09070, AT2G37980, PFK5, AT1G04790, MYB64, AT1G05120, AT4G00270, AT2G25460, AT4G31450, AT4G29750, AT2G42640, ATL5, AT1G22882, AT5G57625, AT5G16090, BRC1, AGP18, MRH2, OWL1, AT5G27220, CRK18, bHLH071,
SUS1, LSH1, LRB1, AT4G26490, AT5G66430, AT3G43095, AT1G80133, MSRB7, AT4G22233, AT5G49860, AT4G15840, AHL22, AT1G54120, NINJA, CLT1, AT5G15400, AT2G38240, BLH11, AT1G13360, AT1G48590, AT1G42390, AT4G04150, CYP76C6, AT1G69950, AT1G67510,
AT4G24550, ASL15, CDPK2, RUL1, AT2G06002, MIR162a, AT4G12617, AT3G14100, F8H, AT1G22030, AT2G41440, AT1G41870, AT4G27657, AT2G18969, BUBR1, AT5G54569, VPS26A, AT3G04470, UGT73C1, AT4G11170, AT2G30600, AT1G10610, AT5G15990, WES1, AT4G39970,
ATR2, BEE1, AT3G49450, AT1G74150, AT3G59370, LBD15, AT3G24490, MPC, AT3G07270, SGR5, BGLU28, AT5G17570, AT1G06360, AT1G52700, AT1G70900, ERF8, AT2G44090, AT1G80530, AT4G35110, AT3G12210, RPS10, MYB27, AT1G20940, AT1G72250, AT2G27570,
AT1G70200, EMB506, AT1G05290, AT4G32160, ROP1, MAPKKK19, AT5G44080, AT1G29470, WRKY55, AT5G33432, DAG2, AT5G21378, APTX, AT2G34200, AT5G37880, AT2G10940, AT4G36550, RR24, AT1G14460, AT1G09170, AT4G08790, AT3G51620, AT4G36150, RTFL8, AT3G58600,
AT3G47370, MYB12, AT3G14205, AT4G14240, AT1G36190, AT1G23149, emb2394, AT5G55900, WDR55, BHLH92, AT2G41380, AT4G01516, RUS4, AT1G51175, PMT5, AT5G42610, NRPA2, AT4G07800, CYP710A1, SUVH4, AT5G56880, GLIP4, AT4G17410, 4CL5, PDE345,
AT2G48030, AT4G20095, CESA6, MIR160c, AT4G34560, AT5G23100, AT5G01175, AT4G24290, EMB3120, AT2G12408, AT5G19165, DREB26, AT2G39500, AT4G14096, AT2G06880, AT1G66330, LPAT3, ABCA12, AT1G21010, AT3G62422, AT5G45320, AT3G02700, AT2G47020, AT5G64780, NF-YB8,
AT4G14368, AT1G65720, AT3G32036, AT3G51870, AT2G23160, AT5G01380, AT1G02070, ALPHA DOX2, ECT4, AT4G38660, AT1G57710, AT5G63690, iqd33, AT5G30390, AT5G61290, AT1G69610, AT3G48344, GATA23, ERF15, AT4G04200, AT2G05830, AT5G02910, AT4G17140, AT2G28490, HAT22,
HMA5, SWI2, CGL1, AT4G39880, GPAT5, AT3G28280, AT5G57480, AT2G45300, AT2G43880, BAC2, ABCI11, AT5G22310, AT1G09645, AT5G28670, MIR862, CW14, ESE1, RUXF, ATG18G, AT5G53600, AT4G25210, PRP4, AT4G27360, AT3G01710, ORC5,
RBP45A, TPX1, AT2G41905, AT1G66855, AT1G36030, AT1G13760, LCR67, AT2G05715, AT5G39471, AT4G17720, AT1G27250, IDL4, NRT1.5, AT1G54020, AT1G12423, LCR25, GOS12, ATVPS33, AT5G65380, PBC2, GASA4, AT2G01410, AT1G23330, PIF3, AT1G44810,
AT5G63550, AT1G35900, AT3G28840, NIP4;2, AT1G43330, AT1G62045, AT3G44093, MAML-4, AGL6, AT3G09032, SYP23, AT1G30860, OVA1, KCS12, RIP2, VND1, AT3G25570, LBD5, AT4G13266, AT4G12790, AT5G04310, ERD3, WRR4, AT5G09755, AT1G49800,
FUT12, AKINBETA1, AT5G54865, GSTU22, BAM1, TPPD, MUB2, AT2G26680, AT3G01472, AT1G24650, AT1G53345, AT5G09310, AT1G21475, AT4G20790, AT5G19420, AT2G27228, AT4G31330, CYP705A32, HWI1, UPL4, AT2G26340, NHD2, DFL1, CPK2, AT1G75860,
AT3G29779, FLA15, STL2P, AT3G21320, AT4G34600, AT1G64355, AT5G26286, PGM2, AT3G33172, AT2G16560, AT2G34730, EXPB6, AT5G07675, PROT2, AT3G23605, AT1G63140, AT3G45285, EXT12, EDA16, AT1G68080, AT2G04260, AT2G28510, HSP1, AT2G40520, MCM2,
SIP3, ERD6, AT5G23510, AT3G58470, AT5G58030, AT2G03570, AT1G21520, AT3G14260, AT5G15750, EPF1, TRX2, AT3G26614, AT1G51870, AT1G33440, AT3G48900, AT3G46720, AT4G10220, AT1G52565, AT2G26790, AT5G44300, IRT1, AT3G30570, AT2G32340, RTV1, EXPA17,
ABCA3, AT1G50100, IDH-IV, CLC-D, MRH6, ST4A, UXS3, PSK1, BRG1, AT4G26400, AT1G12190, AT1G32090, IPT7, AT4G39550, AGP15, ARR6, AT5G22210, ACT9, ENGase85A, AT5G64650, AT4G19880, TAS1C, AT2G21550, AT4G21240, AT3G56510,
AT5G12340, RHD6, AT5G37270, AT1G76230, AT1G72490, AT2G36485, AT2G07530, HDA15, AT1G49000, AT5G12110, AT3G43690, CYP706A1, RNS1, AT5G07040, AT5G38910, DAG1, AT1G73040, AT2G07510, AT5G49120, ERG28, AT3G23172, PGDH, AT1G73230, IQD30, CLH2,
SPPL4, AT1G45207, AT5G02680, PPC4, LDA, TINY2, AT2G30540, AT5G59740, AT5G09880, AT4G19530, RPF3, AT4G07933, CAX1, AT1G51810, AT5G07152, AT5G60520, IPK2a, UGT75B1, AT5G12970, AAR3, NRAMP2, AT5G10990, ABI1, AT1G23910, AT5G02385,
AT1G59740, AT3G44090, AT2G04020, AT2G03540, AT3G43610, AT1G59630, AT5G24130, CSR1, AT1G12805, AT3G30841, SYP61, AT5G65170, AT5G20885, AT2G19010, AT1G75900, AT2G21420, CRF7, AT5G24740, CIPK23, AT3G16210, AT1G13940, PRL1, AT1G68810, FMA, AT2G17442,
AT1G70080, AT2G10590, AT3G11210, TBL39, AT1G69420, AT1G34640, AT3G07110, AT4G16355, AT3G52990, AT1G44000, MOB1-like, PFK7, AT5G54240, AT5G15740, AT2G42080, AT1G43502, TCP9, GBF6, NSH5, MIR156e, AT2G15760, AT1G54600, BEL1, BZS1, CYCB2;1,
SP1L4, AT3G06019, AT4G30770, AT1G72416, TTN5, AT4G29100, AT3G13310, AT2G30615, CYCA1;1, SERK5, AT4G19112, AT3G16660, AT1G06840, mtHsc70-1, AT4G00780, AT1G60230, AT3G22580, AT3G47210, AT4G10050, AT2G43230, AT5G41940, DIN2, AT3G07280, AT5G28040, ftsh4,
RCF3, AT3G15040, NSF, APK3, AT3G11930, AT5G21060, AT4G16451, AT1G78890, AT2G10614, AT5G20840, AT5G56865, CYP709B1, AT2G05230, VIT1, AT3G13062, STRS1, AT4G07515, AT4G36660, AT5G22930, FLU, AHP1, AT3G44783, RTFL17, AT5G08450, CNGC1,
AT1G27210, WRKY30, BIP1, AT1G07380, AT5G37900, AT3G25790, ARP4, AT1G26710, AT5G32678, AT5G11850, PHYB, AT5G29031, AT4G01290, XTH29, AT5G26840, AT2G30620, AT5G50310, AT2G31620, PSAG, RGLG1, AT5G41140, AGP24, AT3G33565, AT1G47410, AT1G71240,
AT4G32920, WRKY14, PIL5, CARA, AT4G09462, MYB55, AT5G59732, AT2G37470, AT3G32035, AT1G16960, AT4G02940, AT1G09470, PKR2, AT2G38090, AT3G49140, AT5G26330, CYL1, IPP1, AT2G05294, AT5G58450, APRL7, CYP706A4, PRX52, CLE40, AT5G65260,
AT5G58787, AT3G08600, AT1G33740, AT5G26770, AT1G15840, MEE55, AT2G19850, AT1G08050, JMJ18, XYP2, WRKY2, AGC1.7, AT2G11910, AT4G36270, PAP25, AT1G74410, AT5G49555, UGD3, AT1G13680, AT3G22520, AT2G06500, AT3G45275, ROPGEF10, AT4G17960, AT1G61650,
ARK3, AT5G38260, AT4G25150, AT3G46260, CPZ, NMT2, AT4G07675, IDH-VI, AT4G13505, AT1G62970, AT4G32020, RNR2A, LNG1, CLPS3, KCR1, AT2G14060, AT1G24130, AT3G32310, AT1G73850, SVR7, AT2G30820, SDH1-1, PERK2, AT2G02103, AT5G38360,
AT3G14780, AT3G11405, AT3G52640, AT4G39380, AT3G11402, AT5G35110, AT1G10682, GATA27, AT1G26860, NAC028, AT2G40250, AT2G46690, PIT1, AT4G05510, MIR172b, bZIP7, AT1G36990, CRK11, AT4G02540, AT4G29050, RKD1, AT1G55960, AT2G27315, AT1G30070, AT3G59580,
AT3G16940, AT2G03750, HB20, AT4G13455, AT5G54930, LUP2, AT2G15590, AT1G70220, CHI, WAVH1, Tic20-I, TED3, NAC097, AT5G45310, TCP16, MYB73, AT1G03340, AT5G03640, AT3G57570, AT2G36520, UBQ3, AT2G40070, PP2A, AT2G44220, LCR60,
TPS8, EBS1, LCR43, UBC17, ADG1, AT2G04515, FLA14, AT5G56975, CM1, AT5G52940, DGK5, AT3G32445, AT3G52920, AT2G32275, SGB1, CKX6, AT5G11780, AT4G19460, AT5G25920, AT1G71110, AT2G37370, AT2G35730, FEI1, AT2G24440, KUP5,
AT1G35146, AT1G45760, AT1G73020, AT2G40910, AT2G36970, RXF26, AT5G65180, AT5G44040, 3xHMG-box1, PHV, AT2G12410, AT5G03250, MYB87, AT5G41400, CNGC11, AT5G27889, RS40, AT2G36290, AT4G17998, AT2G47250, GID1C, PGP1, AT5G15950, WRKY47, AT2G35540,
AT1G55840, AT1G35950, AT4G16447, AT2G35820, AT4G02410, AT1G23530, AT1G66860, AT5G44470, BZIP25, AT3G30763, ATL3, MYB62, AT5G54200, AT5G17410, SWC2, AGP41, OFP9, PWD, AT2G03280, AT1G27580, HB27, AT4G11910, AT1G53633, AT5G45790, AT2G04770,
AT1G18290, ARF19, FH6, AT1G14340, AT3G27140, TMT2, GALS1, AT3G08620, AT5G18720, CYCA2;1, AT1G24640, AT3G24518, AT5G27970, AT3G62988, GSTU10, UGT80B1, PKp3, AT4G39700, ATHB54, PQL3, AT1G09575, LAC17, AT4G33230, AT5G61090, AT3G21690,
ATSMC2, AT3G42850, AT1G35290, AT4G13120, AT1G17090, AT3G12012, P4H2, AT1G14260, AT3G06620, AT5G34431, TAF4, AT2G43240, AT5G43210, NRT2.6, AT3G46350, cPT8, AT5G38300, AT5G16680, AT2G15555, SADHU1-2, AT1G13370, EDA9, AT4G06474, AT2G14950, AT3G54550,
AT3G04410, AT3G17100, AT1G66490, AT1G16520, COR27, SWEET10, AT5G60710, AT5G41500, AT1G64572, MC9, ENODL18, SFC, AT5G33370, AT5G26912, AT2G05150, AT2G21230, CXE17, AT4G06493, AT5G40545, MGT9, SUVH3, AT5G46550, AT4G22520, AT1G64870, SAUR24,
ENODL9, NAPRT1, AT5G17700
